# Joubert syndrome 9

Organism: Homo sapiens
Source: GenCC gene-disease validity submissions

Genes (1):
- CC2D2A (coiled-coil and C2 domain containing 2A): strong (autosomal recessive, Genomics England PanelApp); strong (autosomal recessive, Labcorp Genetics (formerly Invitae)) PMID:15538697 PMID:18950740; definitive (autosomal recessive, G2P) PMID:2929661 PMID:8862632; definitive (autosomal recessive, Natera)

Identifier: MONDO:0012849
